Relations of Homo sapiens TLE4 in MSigDB transcription factor motif sets, through Pathway Commons

TLE4 has its expression controlled by CDX2; CRX; CUX1; DBP; EGR1; EGR4; ELK1; FOXA1; FOXA2; FOXD3; FOXJ2; FOXM1; GATA6; HNF1A; HOXA9; JUN; LEF1; LHX3; MEF2A; MEIS1; MYC; MYOG; ONECUT1; PBX1; PDX1.
TLE4 has its expression controlled by PITX2; PRRX2; REPIN1; RORA; SP1; TCF3; TEF; TFDP1; TP53 [PMID 19946333]; VSX1.